Organism: Drosophila melanogaster
Source: FlyEnrichr library GO Biological Process GeneRIF Predicted zscore
Set type: genes predicted for the term from their co-expression with genes already linked to it

Genes (96):
Gli, eyg, ds, Cirl, fng, hbs, grh, Toll-7, tio, Cad99C, emc, Dlish, mth, knk, stan, dpp, Fas3, nmo, Act5C, hh, alphaTub84B, Tollo, mav, sinu, Psi,
bowl, Wnt5, ft, Acn, Delta, ed, Doc2, dlp, esn, Nrx-IV, rump, ci, uif, gukh, grn, ihog, noc, drl, tld, wg, ara, tkv, TBPH, CtBP, heph,
Antp, Inx3, Nrg, Egfr, sas, numb, tara, ogre, N, Lac, fj, 18w, pon, rn, kkv, vg, nkd, pzg, Dad, CBP, Cep135, rols, nub, Dll, exd,
hid, robo2, PlexB, Doc1, pk, AGO1, trn, salm, Poxn, br, en, ec, jing, fz2, fz, ab, shg, Sema2b, sdk, Ser, Inx2

Gene list: prepupal development (GO:0035210)
